# lipopolysaccharide transport (GO:0015920)

Organism: Homo sapiens
Source: miEAA, GO Annotations indirect mature

microRNAs (17):
hsa-miR-5091 hsa-miR-106a-3p hsa-miR-92a-3p hsa-miR-5739 hsa-miR-3121-5p hsa-miR-96-5p hsa-miR-223-3p hsa-miR-324-5p hsa-miR-3610 hsa-miR-450b-5p hsa-miR-185-5p hsa-miR-877-3p hsa-miR-501-5p hsa-miR-615-3p hsa-miR-22-3p hsa-miR-335-5p hsa-miR-186-5p
